Disease: keratitis
Species: Xenopus tropicalis
Database: Alliance of Genome Resources disease annotations
Description: A corneal disease that is characterized by inflammation of the cornea.
Identifier: DOID:4677
Synonyms: keratitides
Parent terms: is a corneal disease
Child terms with annotated genes: herpes simplex virus keratitis (1); autosomal dominant keratitis (2); corneal neovascularization (10); corneal ulcer (4); Keratitis-Ichthyosis-Deafness Syndrome (1); keratoconjunctivitis (9)
Evidence codes: IEA electronic annotation

Associated genes (7):
- il6 (interleukin 6): implicated via orthology, IEA based on IL6 (Hsa)
- nlrp12 (NACHT, LRR and PYD domains-containing protein 12): implicated via orthology, IEA based on NLRP3 (Hsa)
- LOC100491706 (NACHT, LRR and PYD domains-containing protein 14): implicated via orthology, IEA based on NLRP3 (Hsa)
- LOC100485927 (toll-like receptor 2 type-2): marker via orthology, IEA based on TLR2 (Hsa) | implicated via orthology, IEA based on Tlr2 (Rno)
- nlrp3l (NACHT, LRR and PYD domains-containing protein 3 like): implicated via orthology, IEA based on NLRP3 (Hsa)
- tlr2 (toll like receptor 2): marker via orthology, IEA based on TLR2 (Hsa) | implicated via orthology, IEA based on Tlr2 (Rno)
- LOC108644478 (NACHT, LRR and PYD domains-containing protein 14): implicated via orthology, IEA based on NLRP3 (Hsa)

Further genes annotated to more specific terms (19):
maml1 muc4 tnfaip6 ccr2 LOC100485319 muc4.2 pax6 itgav tnf flt1 LOC116412004 muc5ac serpinf1 apoe gjb2 kdrl LOC108647333 fgf2 ddr2
